3-O-Sulfogalactosylceramide (d18:1/20:0)
Homo sapiens, Harmonizome dataset HMDB Metabolites of Enzymes

Link: http://www.hmdb.ca/metabolites/HMDB12315
Set type: metabolite
Association: protein-metabolite associations by manual literature curation
Measurement: association by literature curation

Genes (60):
A4GALT, ABCA7, ACER1, ACER2, ASAH1, ASAH2, ASAH2B, B3GALT5, B3GNT5, B4GALT6, CD1A, CD1B, CD1C, CD1D, CD1E, CERS1, CERS5, CERT1, CPTP, ENPP7, GAL3ST1, GALC, GBA1, GBA2, GBGT1,
GLTP, GLTPD2, GM2A, GPAA1, KLRB1, LBP, NPC2, PIGA, PIGB, PIGC, PIGF, PIGG, PIGH, PIGK, PIGL, PIGM, PIGN, PIGO, PIGP, PIGQ, PIGS, PIGT, PIGU, PIGV, PIGW,
PIGX, PIGY, PIGZ, PLEKHA8, PLEKHA8P1, SMPD1, SMPD2, SMPD3, SMPD4, UGCG
